regulation of cellular response to heat
Pseudomonas aeruginosa PAO1, Gene Ontology annotations

Any process that modulates the frequency, rate or extent of cellular response to heat.

Identifier: GO:1900034
Synonyms: regulation of cellular response to heat stress
Parent terms: is a regulation of cellular response to stress
Regulates: regulates cellular response to heat
Child terms with annotated genes: positive regulation of cellular response to heat (1)
Aspect: biological process
Evidence codes: IMP mutant phenotype

Genes annotated directly (1):
- rpoS (RNA polymerase sigma factor RpoS): involved in, IMP PMID:10383954

Further genes annotated to more specific terms (1):
algU
